FLVCR1 (Homo sapiens): relations recorded in curated interaction databases

FLVCR1 interacts with ADGRG5 (IntAct/BioGRID) [PMID 28514442, 33961781]; ARF6 (BioGRID) [PMID 34079125]; ARL13B (BioGRID) [PMID 35844135]; ARL14 (BioGRID) [PMID 35844135]; ARL15 (BioGRID) [PMID 35844135]; ATP2A1 (BioGRID) [PMID 34079125]; B3GAT1 (BioGRID) [PMID 34079125]; BSCL2 (BioGRID) [PMID 33961781]; C11orf52 (BioGRID) [PMID 34079125]; CAV1 (BioGRID) [PMID 34079125]; CD27 (BioGRID) [PMID 33961781]; CDC42 (BioGRID) [PMID 31871319]; CFTR (IntAct) [PMID 36012204]; CMTM5 (BioGRID) [PMID 33961781]; CRELD1 (BioGRID) [PMID 33961781]; CTDSPL (IntAct/BioGRID) [PMID 27880917]; CYB5B (BioGRID) [PMID 33961781]; DIRAS3 (BioGRID) [PMID 34079125]; DNAJC5 (BioGRID) [PMID 33957083]; ERGIC1 (BioGRID) [PMID 34079125]; ERGIC3 (BioGRID) [PMID 26186194, 33961781]; FAM234B (BioGRID) [PMID 33961781]; GINM1 (IntAct/BioGRID) [PMID 26186194, 28514442, 33961781]; GJA1 (BioGRID) [PMID 34079125]; GJD3 (BioGRID) [PMID 34079125].
FLVCR1 interacts with GPC1 (BioGRID) [PMID 33961781]; GYPB (IntAct/BioGRID) [PMID 28514442, 33961781]; HNRNPL (BioGRID) [PMID 28611215]; HRAS (IntAct/BioGRID) [PMID 30194290, 30442766]; IL2RG (IntAct/BioGRID) [PMID 26186194, 28514442, 33961781]; KCNJ2 (IntAct) [PMID 32541000]; KCNK3 (IntAct) [PMID 36012204]; KEL (BioGRID) [PMID 33961781]; KIR2DL1 (BioGRID) [PMID 33961781]; KRAS (IntAct/BioGRID) [PMID 30194290, 30442766, 30639242, 34079125]; LAMP1 (BioGRID) [PMID 34079125]; LAMP2 (BioGRID) [PMID 34079125]; LAMP3 (BioGRID) [PMID 34079125]; LAMTOR1 (BioGRID) [PMID 34079125]; LLCFC1 (BioGRID) [PMID 33961781]; LMAN1 (BioGRID) [PMID 34079125]; LMBR1L (BioGRID) [PMID 31073040]; LYN (BioGRID) [PMID 34079125]; LYPD3 (IntAct/BioGRID) [PMID 26186194, 28514442, 33961781]; MARCKS (BioGRID) [PMID 34079125]; MICA (IntAct/BioGRID) [PMID 26186194, 28514442, 33961781]; NHLRC3 (BioGRID) [PMID 33961781]; NRAS (IntAct/BioGRID) [PMID 30194290, 30442766, 30639242]; NT5E (IntAct/BioGRID) [PMID 26186194, 28514442, 33961781]; OPALIN (BioGRID) [PMID 33961781].
FLVCR1 interacts with OSTM1 (BioGRID) [PMID 33961781]; PANX1 (BioGRID) [PMID 34079125]; PLEKHA4 (BioGRID) [PMID 31091453]; PTGIR (BioGRID) [PMID 33961781]; PTH2R (BioGRID) [PMID 33961781]; RAB2A (BioGRID) [PMID 34079125]; RAB35 (BioGRID) [PMID 34079125]; RAB4A (BioGRID) [PMID 34079125]; RAB5A (BioGRID) [PMID 34079125]; RAB5C (BioGRID) [PMID 34079125]; RAC1 (BioGRID) [PMID 31871319]; RAC2 (BioGRID) [PMID 31871319]; RAC3 (BioGRID) [PMID 31871319]; RHOA (BioGRID) [PMID 31871319]; RHOB (BioGRID) [PMID 31871319, 34079125]; RHOC (BioGRID) [PMID 31871319]; RHOD (BioGRID) [PMID 31871319]; RHOF (BioGRID) [PMID 31871319]; RHOG (BioGRID) [PMID 31871319]; RHOH (BioGRID) [PMID 31871319]; RHOJ (BioGRID) [PMID 31871319]; RHOQ (BioGRID) [PMID 31871319]; RHOU (BioGRID) [PMID 31871319]; RHOV (BioGRID) [PMID 31871319]; RND1 (BioGRID) [PMID 31871319].
FLVCR1 interacts with RND2 (BioGRID) [PMID 31871319]; RND3 (BioGRID) [PMID 31871319]; S1PR4 (BioGRID) [PMID 33961781]; SLC15A4 (IntAct) [PMID 32433612]; SLC17A2 (BioGRID) [PMID 33961781]; SLC20A1 (IntAct/BioGRID) [PMID 28514442, 33961781]; SLC22A16 (IntAct/BioGRID) [PMID 28514442, 33961781]; SLC22A2 (BioGRID) [PMID 33961781]; SLC22A9 (IntAct/BioGRID) [PMID 28514442, 33961781]; SLC2A9 (BioGRID) [PMID 33961781]; SLC7A1 (IntAct/BioGRID) [PMID 28514442, 33961781]; SLC7A8 (BioGRID) [PMID 33961781]; STX7 (BioGRID) [PMID 34079125]; TEX29 (IntAct/BioGRID) [PMID 26186194, 28514442, 33961781]; TFAP2C (IntAct) [PMID 24835590]; TMEM17 (IntAct/BioGRID) [PMID 26638075]; TMEM41B (BioGRID) [PMID 30352685]; TMEM9 (BioGRID) [PMID 33961781]; TMEM9B (IntAct/BioGRID) [PMID 28514442, 33961781]; TNFRSF10B (IntAct/BioGRID) [PMID 26186194, 28514442, 33961781]; TNFRSF10C (BioGRID) [PMID 33961781]; TP53 (BioGRID) [PMID 32807901]; UNC5CL (IntAct/BioGRID) [PMID 28514442, 33961781]; VAMP5 (BioGRID) [PMID 33961781]; VIPR2 (BioGRID) [PMID 33961781].
FLVCR1 interacts with XKRX (IntAct/BioGRID) [PMID 28514442, 33961781]; ZACN (BioGRID) [PMID 26186194, 33961781]; ZFPL1 (BioGRID) [PMID 34079125]; ZRANB1 (BioGRID) [PMID 35944360].